Chromosome 18q deletion syndrome
Homo sapiens, Enrichr library Rare Diseases AutoRIF Gene Lists

Set type: genes associated with a disease
Resource: https://amp.pharm.mssm.edu/geneshot/

Genes (39):
BRAF, CD4, CEACAM5, CELF4, CTNNA3, DCC, DTNA, EHMT1, ERCC2, FOXP3, GALR1, GATA6, GJC2, GLB1, HEXA, HEXB, ITCH, KRAS, MBP, ME2, ME3, NFATC1, NOTO, PIK3CA, PLP1,
POLR3A, PTEN, PTGR3, PTPRC, PTPRD, RARS1, SALL3, SETBP1, SMAD4, TCF4, TSHZ1, TUBB4A, ZNF407, ZNF516
